Organism: Homo sapiens
Source: miEAA, miRTarBase mature

microRNAs (3):
hsa-miR-25-3p, hsa-miR-32-5p, hsa-miR-124-3p

microRNA set: SBNO2
